# negative regulation of DNA-templated transcription initiation

Organism: Gallus gallus
Source: Gene Ontology annotations
Aspect: biological process
Evidence codes: IEA electronic annotation

Any process that stops, prevents, or reduces the frequency, rate or extent of DNA-templated transcription initiation.

Genes annotated directly (1):
- THRA (thyroid hormone receptor alpha): involved in, IEA

Further genes annotated to more specific terms (2):
MYC ZNF451

Identifier: GO:2000143
Synonyms: negative regulation of DNA-dependent transcription, initiation; negative regulation of DNA-templated transcription, initiation; negative regulation of initiation of DNA-dependent transcription; negative regulation of transcription initiation, DNA-dependent
Parent terms: is a negative regulation of DNA-templated transcription; is a regulation of DNA-templated transcription initiation
Regulates: negatively regulates DNA-templated transcription initiation
Child terms with annotated genes: negative regulation of transcription initiation by RNA polymerase II (3)
